GO term: CXCL12-activated CXCR4 signaling pathway
Species: Xenopus laevis
Database: Gene Ontology annotations
Description: The series of molecular signals initiated by the binding of the C-X-C chemokine CXCL12 to a C-X-C chemokine type 4 receptor (CXCR4) on the surface of a target cell, and ending with the regulation of a downstream cellular process, e.g. transcription.
Identifier: GO:0038160
Synonyms: CXCL12-activated CXCR4 signalling pathway
Parent terms: is a chemokine (C-X-C motif) ligand 12 signaling pathway; is a C-X-C chemokine receptor CXCR4 signaling pathway
Aspect: biological process
Evidence codes: ISS sequence or structural similarity

Genes annotated directly (1):
- cxcl12.L (C-X-C motif chemokine ligand 12 L homeolog): acts upstream of or within, ISS
